# Exc L5 THEMIS FGF10, allen brain

Organism: Homo sapiens
Source: Human Reference Atlas ASCT+B tables
Organ: allen brain
References: Bakken, Trygve E et al. 2021. “Comparative Cellular Analysis of Motor Cortex in Human, Marmoset and Mouse.” Nature 598 (7879): 111–19. https://doi.org/10.1038/s41586-021-03465-8.; https://doi.org/10.1038/s41586-021-03465-8

Gene markers (3):
NPFFR2, BDNF, CRH

Located in: Primary motor cortex
